microtubule plus-end binding
Bos taurus, Gene Ontology annotations

Binding to the plus end of a microtubule.

Identifier: GO:0051010
Parent terms: is a microtubule binding
Aspect: molecular function
Evidence codes: IBA biological aspect of ancestor; IEA electronic annotation; ISS sequence or structural similarity

Genes annotated directly (6):
- MAPRE2 (microtubule associated protein RP/EB family member 2): enables, IEA; IBA
- CLIP2 (CAP-Gly domain containing linker protein 2): enables, IBA
- STIM1 (stromal interaction molecule 1): enables, ISS
- TBCB (tubulin folding cofactor B): enables, IBA
- MAPRE1 (microtubule associated protein RP/EB family member 1): enables, IEA; ISS; IBA
- CLIP3 (CAP-Gly domain containing linker protein 3): enables, IBA

Genes annotated directly: enables, IEA (5):
CKAP5, KIF18A, KIF2C, KNSTRN, MAPRE3
